# duplicated dorsal trunk

Organism: Xenopus laevis
Source: Xenbase phenotype annotations

Any abnormal duplication of the dorsal trunk.

Genes whose perturbation gives this phenotype (4):
- hhex.S (hematopoietically expressed homeobox S homeolog): mRNA injection PMID:10804173
- hhex.L (hematopoietically expressed homeobox L homeolog): mRNA injection PMID:10804173
- smurf1.L (SMAD specific E3 ubiquitin protein ligase 1 L homeolog): mRNA injection PMID:22674516
- smurf1.S (SMAD specific E3 ubiquitin protein ligase 1 S homeolog): mRNA injection PMID:22674516

Identifier: XPO:0115830
Synonyms: abnormal duplication of dorsal trunk; abnormally duplicated dorsal trunk
